Gene set: Brain - Caudate (Basal Ganglia) Male 60-69
Species: Homo sapiens
Database: Enrichr library GTEx Tissues V8 2023
Set type: genes expressed above or below average in a tissue or tissue sample
Resource: https://gtexportal.org/home/

Up-regulated or higher (100):
- ACBD7 (acyl-CoA binding domain containing 7)
- ADCYAP1R1 (ADCYAP receptor type I)
- ADORA2A (adenosine A2a receptor)
- ANKRD34B (ankyrin repeat domain 34B)
- ANO3 (anoctamin 3)
- AQP4 (aquaporin 4)
- ARPP19 (cAMP regulated phosphoprotein 19)
- ARPP21 (cAMP regulated phosphoprotein 21)
- BCAN (brevican)
- C1QTNF4 (C1q and TNF related 4)
- CABLES1 (Cdk5 and Abl enzyme substrate 1)
- CACNG4 (calcium voltage-gated channel auxiliary subunit gamma 4)
- CDH20 (cadherin 20)
- CNMD (chondromodulin)
- CORT (cortistatin)
- CPE (carboxypeptidase E)
- CTXN1 (cortexin 1)
- CYP46A1 (cytochrome P450 family 46 subfamily A member 1)
- DACT2 (dishevelled binding antagonist of beta catenin 2)
- DGKB (diacylglycerol kinase beta)
- DLX6 (distal-less homeobox 6)
- DRC11 (dynein regulatory complex subunit 11)
- DRD1 (dopamine receptor D1)
- ENHO (energy homeostasis associated)
- ENTPD3 (ectonucleoside triphosphate diphosphohydrolase 3)
- ETNPPL (ethanolamine-phosphate phospho-lyase)
- FAM171A1 (family with sequence similarity 171 member A1)
- FBXL16 (F-box and leucine rich repeat protein 16)
- FBXO2 (F-box protein 2)
- FKBP1B (FKBP prolyl isomerase 1B)
- GABRA2 (gamma-aminobutyric acid type A receptor subunit alpha2)
- GABRA4 (gamma-aminobutyric acid type A receptor subunit alpha4)
- GABRG1 (gamma-aminobutyric acid type A receptor subunit gamma1)
- GAD2 (glutamate decarboxylase 2)
- GNG7 (G protein subunit gamma 7)
- GPC5 (glypican 5)
- GPR143 (G protein-coupled receptor 143)
- GPR37L1 (G protein-coupled receptor 37 like 1)
- GPR6 (G protein-coupled receptor 6)
- GPR88 (G protein-coupled receptor 88)
- GRM3 (glutamate metabotropic receptor 3)
- HEPACAM (hepatic and glial cell adhesion molecule)
- HHIPL1 (HHIP like 1)
- HPCA (hippocalcin)
- HS3ST5 (heparan sulfate-glucosamine 3-sulfotransferase 5)
- HTR1D (5-hydroxytryptamine receptor 1D)
- HTR6 (5-hydroxytryptamine receptor 6)
- IL17D (interleukin 17D)
- JAKMIP1 (janus kinase and microtubule interacting protein 1)
- KCNH4 (potassium voltage-gated channel subfamily H member 4)
- KCNK18 (potassium two pore domain channel subfamily K member 18)
- KCTD17 (potassium channel tetramerization domain containing 17)
- KHDC1L (KH domain containing 1 like)
- LRRC10B (leucine rich repeat containing 10B)
- LRTM2 (leucine rich repeat transmembrane protein 2)
- MAPK4 (mitogen-activated protein kinase 4)
- METRN (meteorin, glial cell differentiation regulator)
- MINDY4B (MINDY family member 4B)
- MLC1 (modulator of VRAC current 1)
- NCDN (neurochondrin)
- NDP (norrin cystine knot growth factor NDP)
- NECAB2 (N-terminal EF-hand calcium binding protein 2)
- NGEF (neuronal guanine nucleotide exchange factor)
- NR2E1 (nuclear receptor subfamily 2 group E member 1)
- NTSR2 (neurotensin receptor 2)
- NWD1 (NACHT and WD repeat domain containing 1)
- ONECUT2 (one cut homeobox 2)
- OTOF (otoferlin)
- PCP4 (Purkinje cell protein 4)
- PCP4L1 (Purkinje cell protein 4 like 1)
- PDE10A (phosphodiesterase 10A)
- PDE1B (phosphodiesterase 1B)
- POU3F2 (POU class 3 homeobox 2)
- POU3F4 (POU class 3 homeobox 4)
- PPP1R1B (protein phosphatase 1 regulatory inhibitor subunit 1B)
- PPP3CA (protein phosphatase 3 catalytic subunit alpha)
- PSD2 (pleckstrin and Sec7 domain containing 2)
- PTPN5 (protein tyrosine phosphatase non-receptor type 5)
- RASD2 (RASD family member 2)
- RESP18 (regulated endocrine specific protein 18)
- RGS14 (regulator of G protein signaling 14)
- RGS20 (regulator of G protein signaling 20)
- RGS9 (regulator of G protein signaling 9)
- RIC8B (RIC8 guanine nucleotide exchange factor B)
- RLBP1 (retinaldehyde binding protein 1)
- SCN4B (sodium voltage-gated channel beta subunit 4)
- SIX3 (SIX homeobox 3)
- SLC1A2 (solute carrier family 1 member 2)
- SLC25A23 (solute carrier family 25 member 23)
- SLC35D3 (solute carrier family 35 member D3)
- SP9 (Sp9 transcription factor)
- SPEF1 (sperm flagellar and cilia associated 1)
- STON2 (stonin 2)
- STRIP2 (striatin interacting protein 2)
- SYNDIG1L (synapse differentiation inducing 1 like)
- TAC1 (tachykinin precursor 1)
- TMEM158 (transmembrane protein 158)
- TRIL (TLR4 interactor with leucine rich repeats)
- TTYH1 (tweety family member 1)
- VAX1 (ventral anterior homeobox 1)
